Relations of Homo sapiens UBXN7 in curated interaction databases, through Pathway Commons

UBXN7 interacts with ABCF1 (BioGRID) [PMID 26389662]; ACAD11 (BioGRID) [PMID 26389662]; ACTB (BioGRID) [PMID 33961781]; ALPP (BioGRID) [PMID 18775313]; AMFR (IntAct/BioGRID) [PMID 18775313]; APP (BioGRID) [PMID 21832049]; APPBP2 (BioGRID) [PMID 33961781]; ASPSCR1 (BioGRID) [PMID 26389662, 33961781]; ATG9A (IntAct/BioGRID) [PMID 28514442]; ATP6V1B2 (BioGRID) [PMID 22939629]; ATP6V1F (BioGRID) [PMID 22939629]; BIRC2 (IntAct/BioGRID) [PMID 18775313]; BRD4 (BioGRID) [PMID 32416067, 35987950]; BRWD1 (IntAct/BioGRID) [PMID 18775313, 26389662]; BRWD3 (IntAct/BioGRID) [PMID 18775313, 26389662]; BTBD9 (BioGRID) [PMID 26389662]; CAV1 (BioGRID) [PMID 33961781]; CBX3 (BioGRID) [PMID 34079125]; CENPA (BioGRID) [PMID 34079125]; CLEC19A (IntAct/BioGRID) [PMID 32296183]; CRX (IntAct/BioGRID) [PMID 32296183]; CSNK1E (BioGRID) [PMID 26389662]; CSNK1G3 (BioGRID) [PMID 26389662]; CSTF1 (BioGRID) [PMID 26389662]; CUL1 (IntAct/DIP/BioGRID) [PMID 18775313, 22466964].
UBXN7 interacts with CUL2 (IntAct/DIP/BioGRID) [PMID 18775313, 21145461, 22466964, 22537386, 26389662]; CUL3 (IntAct/DIP/BioGRID) [PMID 18775313, 22466964]; CUL4A (IntAct/DIP/BioGRID) [PMID 18775313, 22466964]; CUL4B (IntAct/DIP/BioGRID) [PMID 18775313, 22466964, 31973889]; CYSRT1 (IntAct/BioGRID) [PMID 32296183]; DAZAP2 (IntAct/BioGRID) [PMID 32296183]; DCAF1 (IntAct/BioGRID) [PMID 18775313]; DCAF4 (BioGRID) [PMID 37689310]; DDB1 (IntAct/BioGRID) [PMID 18775313]; DPP8 (BioGRID) [PMID 22863883]; DUSP5 (BioGRID) [PMID 28675297]; ELOB (IntAct/BioGRID) [PMID 18775313]; ELOC (IntAct/BioGRID) [PMID 18775313, 22537386]; ENG (IntAct/BioGRID) [PMID 31540324]; ENTREP3 (IntAct/BioGRID) [PMID 28514442]; ERCC3 (BioGRID) [PMID 26389662, 33381997]; ERCC8 (BioGRID) [PMID 26826127]; ESR2 (BioGRID) [PMID 29509190]; ETV6 (BioGRID) [PMID 32296183]; FAF1 (BioGRID) [PMID 26389662, 35831314]; FAF2 (BioGRID) [PMID 26389662]; FAM168A (IntAct/BioGRID) [PMID 32296183]; FAM91A1 (BioGRID) [PMID 26389662]; FMNL3 (BioGRID) [PMID 33961781]; FOXP1 (BioGRID) [PMID 32296183].
UBXN7 interacts with GOLGA8G (BioGRID) [PMID 33961781]; H2BC10 (BioGRID) [PMID 34079125]; H2BC3 (BioGRID) [PMID 32076268]; H2BC4 (BioGRID) [PMID 34079125]; H2BC6 (BioGRID) [PMID 34079125]; H2BC7 (BioGRID) [PMID 34079125]; H2BC8 (BioGRID) [PMID 34079125]; HIF1A (IntAct/BioGRID) [PMID 18775313, 22537386]; IKBKB (BioGRID) [PMID 36096451]; JUN (BioGRID) [PMID 26389662]; KBTBD2 (BioGRID) [PMID 18775313]; KBTBD7 (IntAct/BioGRID) [PMID 18775313]; KCNK16 (IntAct/BioGRID) [PMID 26186194, 28514442, 33961781]; KCTD10 (BioGRID) [PMID 26389662]; KCTD13 (BioGRID) [PMID 26389662]; KIFC1 (BioGRID) [PMID 26389662]; KLHDC10 (BioGRID) [PMID 26389662]; KLHDC2 (IntAct/BioGRID) [PMID 18775313, 26389662]; KLHDC3 (IntAct/BioGRID) [PMID 18775313, 26389662, 33961781]; KLHL12 (IntAct/BioGRID) [PMID 18775313, 26389662]; KLHL13 (IntAct/BioGRID) [PMID 18775313]; KLHL22 (IntAct/BioGRID) [PMID 18775313]; KPNA3 (BioGRID) [PMID 26389662]; LMNA (BioGRID) [PMID 34079125]; LMNB1 (BioGRID) [PMID 34079125].
UBXN7 interacts with LZTFL1 (BioGRID) [PMID 22863883]; MAP3K1 (BioGRID) [PMID 25260751]; MEOX1 (IntAct/BioGRID) [PMID 32296183]; MORF4L2 (BioGRID) [PMID 26389662]; MUL1 (BioGRID) [PMID 32005965]; MYC (BioGRID) [PMID 30415952]; NEDD8 (IntAct/DIP/BioGRID) [PMID 22466964, 22537386, 24076655]; NFYC (IntAct/BioGRID) [PMID 32296183]; NHLH1 (IntAct/BioGRID) [PMID 35140242]; NPLOC4 (IntAct/BioGRID) [PMID 18775313, 26389662, 35831314]; NSFL1C (BioGRID) [PMID 26389662, 35552390]; NSUN2 (BioGRID) [PMID 22863883]; NTRK1 (BioGRID) [PMID 25921289]; NUAK2 (IntAct/BioGRID) [PMID 28514442, 33961781]; NUBP2 (BioGRID) [PMID 22939629]; NUP43 (BioGRID) [PMID 37689310]; NUP50 (BioGRID) [PMID 34079125]; OXCT1 (BioGRID) [PMID 22939629]; PARP1 (BioGRID) [PMID 34079125]; PAX5 (IntAct/BioGRID) [PMID 32296183]; PAX6 (IntAct/BioGRID) [PMID 32296183]; PHF6 (BioGRID) [PMID 26389662]; PHIP (BioGRID) [PMID 26389662, 29089422, 37689310]; PJA2 (IntAct/BioGRID) [PMID 18775313]; PLAA (IntAct) [PMID 18775313].
UBXN7 interacts with PLEKHG3 (BioGRID) [PMID 33961781]; POU3F2 (BioGRID) [PMID 26389662]; PRKN (BioGRID) [PMID 35987950]; PSMD2 (BioGRID) [PMID 18775313]; QNG1 (BioGRID) [PMID 33961781]; RAD23B (BioGRID) [PMID 22939629]; RANBP6 (BioGRID) [PMID 26389662]; RBX1 (IntAct/BioGRID) [PMID 18775313, 22537386]; RECQL4 (BioGRID) [PMID 29229926]; REL (IntAct/BioGRID) [PMID 32296183]; RNF111 (IntAct/BioGRID) [PMID 28514442, 33961781]; RNF138 (BioGRID) [PMID 26389662]; RPS27A (DIP) [PMID 22466964]; SDHAF2 (BioGRID) [PMID 22939629]; SEC23A (BioGRID) [PMID 22939629]; SETD7 (BioGRID) [PMID 26389662]; SKP1 (IntAct/BioGRID) [PMID 18775313]; SLC16A11 (IntAct) [PMID 28666119]; SMURF1 (BioGRID) [PMID 20804422]; SNRNP40 (BioGRID) [PMID 37689310]; SOX2 (BioGRID) [PMID 34732716]; SRXN1 (BioGRID) [PMID 22939629]; SULT1A1 (BioGRID) [PMID 22939629]; SYT2 (BioGRID) [PMID 33961781]; TCEANC2 (IntAct/BioGRID) [PMID 28514442, 33961781].
UBXN7 interacts with TERF2IP (BioGRID) [PMID 34079125]; TGIF2LY (IntAct/BioGRID) [PMID 28514442]; TMEM31 (BioGRID) [PMID 33961781]; TNFAIP1 (BioGRID) [PMID 26389662]; TOPORS (IntAct/BioGRID) [PMID 18775313, 26389662, 33961781]; TRAF6 (IntAct/BioGRID) [PMID 32296183]; TRIM39 (IntAct/BioGRID) [PMID 32296183]; TRIM62 (IntAct/BioGRID) [PMID 32296183]; TRIM67 (BioGRID) [PMID 36215168]; TRIM8 (IntAct/BioGRID) [PMID 32296183]; TTLL12 (BioGRID) [PMID 22939629]; TULP3 (BioGRID) [PMID 33187986]; TYMS (BioGRID) [PMID 22939629]; UBA1 (IntAct) [PMID 25260751]; UBA52 (DIP) [PMID 22466964]; UBB (IntAct/DIP) [PMID 18775313, 22466964]; UBC (IntAct/DIP/BioGRID) [PMID 18775313, 22466964, 24076655, 31699778]; UBE2B (BioGRID) [PMID 22939629]; UBE2C (BioGRID) [PMID 22939629]; UBE2D1 (BioGRID) [PMID 22939629]; UBE2D2 (BioGRID) [PMID 22939629]; UBE2L3 (BioGRID) [PMID 22939629]; UBE2N (IntAct) [PMID 25260751]; UBE2V1 (IntAct/BioGRID) [PMID 22939629, 25260751]; UBE2V2 (BioGRID) [PMID 22939629].
UBXN7 interacts with UBE4B (BioGRID) [PMID 22939629]; UBQLN1 (IntAct/BioGRID) [PMID 32296183]; UBQLN2 (IntAct/BioGRID) [PMID 32296183]; UBR1 (IntAct/BioGRID) [PMID 18775313]; UBR2 (IntAct/BioGRID) [PMID 18775313]; UBR4 (IntAct/BioGRID) [PMID 18775313]; UBR5 (IntAct/BioGRID) [PMID 18775313]; UBXN1 (BioGRID) [PMID 26389662]; UCHL3 (BioGRID) [PMID 22939629]; UFC1 (BioGRID) [PMID 22939629]; UFD1 (IntAct/BioGRID) [PMID 18775313, 26389662, 35831314]; UFM1 (BioGRID) [PMID 22939629]; USP34 (BioGRID) [PMID 22939629]; USP9X (BioGRID) [PMID 22939629]; VAPA (BioGRID) [PMID 35271311]; VAPB (BioGRID) [PMID 35271311]; VCP (IntAct/DIP/BioGRID) [PMID 18775313, 22466964, 26389662, 28274878, 29540532, 29599191 and 2 more]; VCPIP1 (BioGRID) [PMID 26389662]; VHL (IntAct/BioGRID) [PMID 18775313]; VIRMA (BioGRID) [PMID 29507755]; VPS26A (BioGRID) [PMID 22939629]; WDR11 (IntAct/BioGRID) [PMID 18775313, 26389662]; WDR26 (IntAct/BioGRID) [PMID 18775313]; WIF1 (BioGRID) [PMID 33961781]; XKRX (IntAct/BioGRID) [PMID 28514442].
UBXN7 interacts with YAP1 (BioGRID) [PMID 22939629]; ZFYVE19 (BioGRID) [PMID 22939629]; ZNF521 (BioGRID) [PMID 32296183]; ZNRD2 (BioGRID) [PMID 22939629]; ZNRF1 (IntAct/BioGRID) [PMID 32296183]; ZPR1 (BioGRID) [PMID 22939629]; ZRANB2 (BioGRID) [PMID 22939629]; ZYX (BioGRID) [PMID 22939629].
UBXN7 is in a complex with NPLOC4 (IntAct) [PMID 14681455, 22466964, 28274878, 36329031, 36825201]; UFD1 (IntAct) [PMID 14681455, 22466964, 28274878, 36329031, 36825201]; VCP (IntAct) [PMID 14681455, 22466964, 28274878, 36329031, 36825201].